# imaginal disc pattern formation (GO:0007447)

Organism: Drosophila melanogaster
Source: FlyEnrichr library GO Biological Process GeneRIF
Set type: genes linked to the term through PubMed papers that mention both

Genes (18):
- bnl (branchless)
- btl (breathless)
- ci (cubitus interruptus)
- cnc (cap-n-collar)
- ct (cut)
- dpp (decapentaplegic)
- ey (eyeless)
- hh (hedgehog)
- Hrs (Hepatocyte growth factor regulated tyrosine kinase substrate)
- kto (kohtalo)
- mahe (maheshvara)
- mir-7 (mir-7 stem loop)
- N (Notch)
- ptc (patched)
- salm (spalt major)
- salr (spalt-related)
- skd (skuld)
- yki (yorkie)
